# Highly expressed in Embryonic stem cell

Organism: Rattus norvegicus
Source: miEAA, Cellular miRNAome Highly expressed mature

microRNAs (6):
- rno-miR-21-5p
- rno-miR-148a-3p
- rno-miR-10a-5p
- rno-miR-191a-5p
- rno-miR-92a-3p
- rno-miR-92b-3p
